# HIF-2α-IN-1

Organism: Homo sapiens
Source: Probes & Drugs

Targets (4):
- CYP2C9 (cytochrome P450 family 2 subfamily C member 9): biochemical pActivity 4.8
- CYP3A4 (cytochrome P450 family 3 subfamily A member 4): biochemical pActivity 4.88
- EPAS1 (endothelial PAS domain protein 1): cellular pActivity 7.8
- VEGFA (vascular endothelial growth factor A): biochemical pActivity 7.63
